COLO 679
Homo sapiens, Enrichr library DepMap WG CRISPR Screens Broad CellLines 2019

Set type: genes whose CRISPR knockout reduces the fitness of a cancer cell line
Resource: https://depmap.org/

Genes (472):
TOP3B, SKIC3, H2BC3, TAF13, ZBTB7A, RAC3, FABP5, DNAJC13, ACTR5, ELOF1, NPIPB5, RASA4, PARN, TOP2B, BCL2L2, PDS5A, SNAP29, TBC1D21, PLA2G4D, FOCAD, RAD51B, WDR48, SLAIN2, CYB5R4, MRM2,
JOSD1, SGCE, UBE2Q1, LIN52, TSC2, NSD1, ZGRF1, PRODH, EMC2, CNPY2, CDCA3, MRTFA, DSCC1, HES5, TPM2, CEP97, GNPNAT1, STRA13, TMT1B, SOX5, OXA1L, DAZAP1, ADNP, MED27, DPH2,
RBM15, ZMIZ1, BTAF1, FBXO47, CCDC137, TADA1, IDH3A, ZC3H10, TRIOBP, ARNT, CKS2, CIMIP5, CASC3, TMEM240, CAMLG, ABHD17A, FOXK1, RITA1, TUBB4A, LARP4, LYZL4, RANBP3, NBPF15, H3C11, ZFAND5,
CS, CCDC116, CLCC1, FBXW11, AGAP2, KRTAP9-4, MCM10, TARBP2, H3-3B, PAXIP1, DDX39B, WDR83OS, ARHGAP11A, SPDYE1, C11orf68, TWF1, UPF3A, SNED1, CUL9, ABCG1, GPC2, CCNT1, PDK2, FEM1A, COL9A3,
HSD11B1L, PTMA, KXD1, SOX10, KAT7, HNRNPA0, SNRPB2, MAPK1, SH3PXD2A, KRTCAP2, KRT83, HAPLN2, KIF15, ZNF133, EPC2, DAXX, DNMT1, BAIAP2L2, H2BC15, NFATC2, KCNJ4, GOLGA6L6, PABIR1, SKIC2, HOXD9,
NACC1, MTA2, WASHC3, WDR54, TRIM49C, FRG1, GRAP2, PGM3, TAF4, ZNF281, TUFM, DPH1, YPEL3, PPME1, TSPAN31, AMD1, C22orf23, INTS12, TAF3, FUT2, SLX1A, RND1, MAFF, DPF2, H2AZ2,
DUSP4, WBP1L, YTHDF2, CAND1, MED15, MED31, NDUFAF1, BHLHA15, CAB39, MIB1, TAF6L, ZBTB2, CNTNAP1, PNISR, OVOL2, ELOA, MRPL22, FFAR2, IFT74, SHISA5, MRPL44, EHMT1, NME6, CEP68, ENSA,
PHF23, ZNF699, KRT17, TEPSIN, AGO2, OPA1, ASF1A, KNTC1, DDA1, CHTF18, TBL1XR1, ZNF622, UCN, FSAF1, CNBP, ZEB2, SLIRP, GTF2H5, CENPF, LTB4R2, STX10, KMT5A, DNAJA1, KEAP1, TDP2,
PAX3, SOX9, DPPA5, LDLR, PRCC, RPE65, CDV3, TMEM201, MED25, NAA30, PRDX2, SYT5, RNF26, SUCO, PEA15, CABP4, LCMT1, RPUSD4, SAP130, ARID2, PCYT2, FRG2C, SDF2L1, ZZZ3, MICALL1,
H2AC17, CLPS, SLC25A22, SH3BP1, BAZ1B, EIF4EBP1, LYRM2, DFFB, GLI1, UBIAD1, AIP, BRD1, MDM2, HTR7, PDE12, NCLN, PAQR6, MAML2, H3-5, TUBB4B, TBP, MIDN, CHD1, SLX9, OTUD6B,
KIDINS220, BRAF, DET1, ANKS6, ASPM, AHCYL1, CTNNB1, EED, MRPS30, SETD1B, AVEN, NUP37, UBQLN1, TSC22D2, KIF20B, LINC02875, VPS45, UBXN7, PAGR1, PPM1G, DROSHA, ZFTRAF1, NAT8, AKIRIN1, CWF19L1,
REXO2, ARMC5, TYMS, TIGD1, PAICS, ETV5, H2BC10, ACD, NPM3, XPR1, DOK4, ARID3A, FEM1B, NPIPA5, CCDC78, TIMM17A, CDH2, NEK6, CEP152, UBE2E3, ADAT3, NDUFA5, GPHRA, NCALD, MRPS28,
NEK1, KPNA2, GJD4, NCOA4, SEMA5B, UBE2C, ELAVL1, LUC7L2, CARM1, PDHA2, BOLA1, MRPL47, PARL, ZFP36L2, VCPIP1, PSMF1, RHOA, TBC1D10B, BRD2, SLC22A17, NDUFB7, ATP5PB, GATAD2A, LEO1, RFFL,
CHKB, DGCR6L, NFATC2IP, RELA, PALB2, GON4L, MAP2K7, GLRX3, HCRTR1, CDK4, DIS3L, APC, NDUFB5, USP1, CTDNEP1, NDUFA10, TPM4, FKBP1A, GPATCH1, NDUFB9, ANKRD52, MIDEAS, RNF224, MCEE, ATG101,
SMAGP, LARP1, TCEA1, ARHGEF7, KCTD17, SERF2, ODAD1, KIF2C, POLG, MAP3K20, RER1, RBX1, H3C3, ALG12, MITF, RREB1, ZSWIM8, ATP5IF1, VAV2, PUM1, HEATR3, SOCS3, PRKAR2A, ESRRA, EIF3J,
PDCL, ACLY, STAMBP, BRMS1, TMEM208, COQ5, SMARCA5, ERBB3, CNEP1R1, CLK2, SP2, NSUN4, DNAJB6, BBLN, ST13, SLC4A1AP, TSC1, TUBD1, RB1CC1, LRRC45, GNB2, OGFOD1, CHTOP, HK2, DPPA2,
TXNDC17, NGLY1, YPEL1, ASF1B, SMARCA4, CAD, ARHGEF5, OGFR, C22orf39, GOLGA8R, CDIN1, SLC39A10, TMEM167A, CCP110, PPP2R2A, MEF2D, GNAQ, EP300, CASTOR3P, MAPRE1, NUP188, FAM53B, CEP78, WDTC1, YME1L1,
SNRPA, OR8A1, PPP6R3, TIPRL, DLGAP5, NEMF, ZNF511, TXNL1, INO80B, COA5, NDUFS8, H1-2, FANCF, KRT79, CHAMP1, AGBL4, BORCS5, SMCO4, SREK1, FANCM, AP1G2, BCCIP, TLK2, NDUFAF7, SLC25A18,
PFKFB4, BPTF, RFC1, ATP6V0D1, SPACDR, PEX26, AAAS, PPIAL4D, GTF2F1, PFDN4, ARSB, GOLGA2, JHY, PEX1, LIF, IMPDH1, CTC1, BRIP1, BRD8, SDHAF1, TXN2, RIMKLB
